Organism: Gallus gallus
Source: miEAA, miRBase Seed family mature

microRNAs (1):
- gga-miR-22-5p

microRNA set: GUUCUUC
